Organism: Caenorhabditis elegans
Source: WormBase development annotations

Genes expressed at this stage (126):
- ifd-2 (Intermediate filament protein ifd-2): WBPaper00024590
- top-3A (DNA topoisomerase 3): WBPaper00004118
- osm-11 (Notch ligand osm-11): WBPaper00032102
- cle-1 (Collagen alpha-1(XVIII) chain;Endostatin domain-containing protein;Fibronectin type-III domain-containing protein): WBPaper00004615
- rnt-1 (Runt-related transcription factor rnt-1): WBPaper00005040; WBPaper00026860
- hrg-3 (Heme Responsive Gene): WBPaper00038456
- unc-52 (Basement membrane proteoglycan;Basement membrane-specific heparan sulfate proteoglycan core protein;Ig-like domain-containing protein): WBPaper00003715
- plr-1 (putative E3 ubiquitin-protein ligase plr-1): WBPaper00046126
- hbl-1 (C2H2-type domain-containing protein;Hunchback-like protein): WBPaper00003392
- T26E3.4 (RWD domain-containing protein): WBPaper00036040
- che-14 (SSD domain-containing protein): WBPaper00004384
- pdi-1 (Protein disulfide-isomerase 1): WBPaper00056420
- tax-6 (Serine/threonine-protein phosphatase 2B catalytic subunit): WBPaper00005483
- ajm-1 (Apical junction molecule;Apical junction molecule ajm-1): WBPaper00045462
- nhr-23 (Nuclear hormone receptor family member nhr-23): WBPaper00003081
- ceh-63 (Homeobox protein ceh-63): WBPaper00040555
- nuc-1 (Deoxyribonuclease-2): WBPaper00035271
- nsy-4 (Clc-like protein): WBPaper00028384
- sepa-1 (Protein sepa-1): WBPaper00032509
- ceh-13 (Homeobox protein ceh-13): WBPaper00003508; WBPaper00005094; WBPaper00029055
- ddo-2 (D-aspartate oxidase 2): WBPaper00040844
- daf-7 (Dauer larva development regulatory growth factor daf-7): WBPaper00050499
- arrd-17 (Arrestin domain-containing protein 17): WBPaper00040739
- tsp-15 (Tetraspanin-15): WBPaper00024872
- ucp-4 (UnCoupling Protein (mitochondrial substrate carrier)): WBPaper00050158
- spon-1 (Spondin-1): WBPaper00032007
- eff-1 (Protein kinase domain-containing protein): WBPaper00049194
- ndx-1 (Putative nudix hydrolase 1): WBPaper00038444
- ifc-1 (Intermediate filament protein ifc-1): WBPaper00024590
- let-363 (Target of rapamycin homolog): WBPaper00005456
- nlp-17 (Neuropeptide-Like Protein): WBPaper00065568
- cwn-1 (Protein Wnt-1): WBPaper00027140; WBPaper00038522
- dlg-1 (Disks large homolog 1): WBPaper00051293
- dpy-11 (Thioredoxin-related transmembrane protein 1): WBPaper00005177
- glp-1 (glp-1/Notch intracellular domain): WBPaper00041920
- pycr-4 (Putative pyrroline-5-carboxylate reductase 4): WBPaper00005281
- cnb-1 (EF-hand domain-containing protein;Protein phosphatase 2B regulatory subunit cnb-1): WBPaper00005483
- dsh-2 (DiSHevelled related): WBPaper00026633
- tni-1 (Troponin I 1): WBPaper00025009
- nlg-1 (Carboxylesterase type B domain-containing protein;Neuroligin-1): WBPaper00046504
- tth-1 (Thymosin beta): WBPaper00023907
- let-526 (ARID domain-containing protein): WBPaper00040473
- rpm-1 (E3 ubiquitin-protein ligase rpm-1): WBPaper00004147
- dpy-18 (Prolyl 4-hydroxylase subunit alpha-1): WBPaper00046085
- rcq-5 (ATP-dependent DNA helicase): WBPaper00006268
- R04B5.5 (Sorbitol dehydrogenase): WBPaper00031003
- tni-3 (Troponin I 3): WBPaper00025009
- mig-14 (Protein wntless homolog): WBPaper00045530
- unc-3 (Transcription factor unc-3): WBPaper00046563
- hlh-34 (Helix-loop-helix 34): WBPaper00061914
- lev-11 (Levamisole resistant protein 11;Tropomyosin;Tropomyosin isoforms a/b/d/f;Tropomyosin isoforms c/e): WBPaper00004944
- xol-1 (XO lethal protein 1): WBPaper00002107
- pak-1 (Serine/threonine-protein kinase pak-1): WBPaper00044122
- mnp-1 (Matrix non-peptidase homolog 1): WBPaper00031840
- his-60 (Histone H4): WBPaper00005281
- unc-68 (Ryanodine receptor): WBPaper00005595
- sax-3 (Protein sax-3): WBPaper00002997
- lin-12 (lin-12/Notch intracellular domain): WBPaper00041920
- nhr-206 (Nuclear receptor): WBPaper00036257
- ceh-24 (Homeobox protein ceh-24): WBPaper00003015; WBPaper00052967
- aipl-1 (Anaphase-promoting complex subunit 4-like WD40 domain-containing protein): WBPaper00038403
- nekl-3 (Serine/threonine-protein kinase nekl-3): WBPaper00046177
- rpl-5 (Large ribosomal subunit protein uL18): WBPaper00005281
- vha-11 (V-type proton ATPase subunit C): WBPaper00004341
- nid-1 (Nidogen): WBPaper00004414
- pkc-3 (Protein kinase C-like 3): WBPaper00059266
- somi-1 (Zinc finger protein somi-1): WBPaper00040280
- lsy-6 (ncRNA): WBPaper00041778
- gsa-1 (Guanine nucleotide-binding protein G(s) subunit alpha): WBPaper00002864
- exc-5 (DH domain-containing protein): WBPaper00005032
- vha-8 (V-type proton ATPase subunit E): WBPaper00006007
- hch-1 (Zinc metalloproteinase nas-34): WBPaper00002539
- daf-16 (Forkhead box protein O): WBPaper00005025; WBPaper00064632
- baz-2 (Bromodomain adjacent to zinc finger domain protein 2): WBPaper00003499
- ceh-22 (Homeobox domain-containing protein;Homeobox protein ceh-22): WBPaper00005167
- bicd-1 (Protein bicaudal D homolog): WBPaper00053617
- inx-6 (Innexin-6): WBPaper00005996
- elt-3 (Transcription factor elt-3): WBPaper00003515
- che-2 (WD_REPEATS_REGION domain-containing protein): WBPaper00003761
- dpy-7 (Cuticle collagen dpy-7): WBPaper00002512
- din-1 (Daf-12-interacting protein 1): WBPaper00024451
- wts-1 (Serine/threonine-protein kinase WARTS homolog): WBPaper00035180
- dna-2 (DNA replication ATP-dependent helicase/nuclease DNA2): WBPaper00005745
- flr-1 (amiloride-sensitive sodium channel family protein): WBPaper00003219
- flr-4 (Serine/threonine-protein kinase flr-4): WBPaper00025117
- dgn-1 (Dystroglycan 1): WBPaper00040693
- lpr-1 (Lipocalin domain-containing protein;Lipocln_cytosolic_FA-bd_dom domain-containing protein): WBPaper00032973
- crml-1 (CARMIL pleckstrin homology domain-containing protein): WBPaper00032941; WBPaper00038444
- pha-4 (Defective pharyngeal development protein 4): WBPaper00002565
- pat-12 (Protein pat-12): WBPaper00037850
- ife-1 (Eukaryotic translation initiation factor 4E-1;eIF-4F 25 kDa subunit): WBPaper00004940
- ham-1 (Stork-head box protein ham-1): WBPaper00002607
- pxf-1 (Rap guanine nucleotide exchange factor;Rap guanine nucleotide exchange factor 2): WBPaper00024891
- peb-1 (FLYWCH-type zinc finger-containing protein peb-1): WBPaper00004526; WBPaper00024643; WBPaper00013471
- ZC443.3 (Glutamic acid-rich protein-like): WBPaper00036040
- ifb-2 (Intermediate filament protein ifb-2): WBPaper00024590
- unc-71 (Disintegrin and metalloproteinase domain-containing protein unc-71): WBPaper00005955
- gei-8 (Nuclear receptor corepressor 1): WBPaper00042128
- csk-1 (Serine-threonine/tyrosine-protein kinase catalytic domain-containing protein;Tyrosine-protein kinase csk-1): WBPaper00032904
- cki-1 (Cyclin-dependent kinase inhibitor 1): WBPaper00006027
- lon-8 (Protein lon-8): WBPaper00029198
- lin-44 (Abnormal cell lineage protein 44): WBPaper00038522
- zmp-2 (Matrix metalloproteinase-B): WBPaper00036427
- mif-3 (MIF-like protein mif-3): WBPaper00005003
- ulp-2 (Ubiquitin-like protease 2;Ubiquitin-like protease family profile domain-containing protein): WBPaper00048594
- pbrm-1 (Bromo domain-containing protein;HMG box domain-containing protein): WBPaper00040473
- vha-17 (V-type proton ATPase subunit e): WBPaper00026591
- fat-3 (Delta(6)-fatty-acid desaturase fat-3;Fatty acid desaturase domain-containing protein): WBPaper00005757
- unc-53 (Adapter protein unc-53;Calponin-homology (CH) domain-containing protein): WBPaper00005353
- slt-1 (Slit homolog 1 protein): WBPaper00004900
- die-1 (C2H2-type domain-containing protein): WBPaper00041778
- unc-40 (Netrin receptor unc-40): WBPaper00002571
- ing-3 (Inhibitor of growth protein): WBPaper00032356
- plx-1 (Sema domain-containing protein): WBPaper00005257
- unc-27 (Troponin I 2): WBPaper00025009
- gpb-2 (Guanine nucleotide-binding protein subunit beta-2): WBPaper00004687
- cwn-2 (Protein Wnt-2): WBPaper00035405; WBPaper00054820
- ddr-1 (Discoidin domain-containing receptor A): WBPaper00041722
- gpn-1 (GlyPicaN): WBPaper00028754
- unc-86 (Transcription factor unc-86): WBPaper00053860
- mir-79 (ncRNA): WBPaper00044200
- lim-6 (LIM/homeobox protein lim-6): WBPaper00053172
- gly-2 (Alpha-1,6-mannosylglycoprotein 6-beta-N-acetylglucosaminyltransferase): WBPaper00005377
- egl-20 (Protein Wnt): WBPaper00027140; WBPaper00038522; WBPaper00055028
- myrf-1 (Myelin regulatory factor homolog 1, N-terminal): WBPaper00040293
- sqt-3 (Collagen triple helix repeat protein;Cuticle collagen 1): WBPaper00027067

Genes expressed at this stage: WBPaper00029055 (18):
- hnd-1 (Hand transcription factor 1)
- ztf-3 (C2H2-type domain-containing protein)
- ceh-10 (Homeobox protein ceh-10)
- hmg-6 (HMG box domain-containing protein)
- zag-1 (Zinc finger E-box-binding homeobox protein zag-1)
- C24B5.4 (DUF1907 domain-containing protein)
- sta-1 (Signal transducer and activator of transcription 1)
- nhr-132 (NR LBD domain-containing protein)
- nhr-71 (Nuclear hormone receptor family member nhr-71)
- mab-9 (T-box protein 12)
- hmg-20 (HMG box domain-containing protein)
- ceh-75 (Homeobox domain-containing protein)
- nhr-41 (Nuclear Hormone Receptor family;Nuclear hormone receptor E75;Nuclear receptor)
- oma-2 (CCCH-type zinc finger protein oma-2)
- nhr-47 (Nuclear hormone receptor family member nhr-47)
- pros-1 (Homeobox protein prospero homolog 1)
- ceh-51 (Homeobox protein ceh-51)
- ceh-88 (Homeobox domain-containing protein)

Genes expressed at this stage: WBPaper00042262 (5):
- fkh-7 (Fork-head domain-containing protein)
- fkh-9 (Forkhead transcription factor fkh-9)
- klf-3 (Kruppel-like factor 3)
- unc-62 (Homeobox protein unc-62)
- vab-3 (Paired box protein 6 homolog)

Further genes annotated to more specific terms (52):
swsn-7 sup-37 ama-1 unc-130 F21D5.9 ceh-6 ges-1 moe-3 tps-2 nhr-49 nhr-69 cnd-1 fkh-4 myrf-2 ceh-21 C50F7.5 eor-1 nhr-171 ttx-3 alr-1 lin-39 saeg-2 dsl-1 dhhc-10 pal-1
nhr-25 egl-27 ceh-41 egl-5 nhr-68 pgp-3 lin-26 mnm-2 nfyb-1 cdc-5L sdz-28 madf-10 C25D7.10 elt-6 gadr-1 mab-5 ceh-16 elt-1 rbm-26 cep-1 R144.3 ceh-43 zip-8 tbx-8 rad-54.L2
attf-4 lsy-27

Life stage: comma embryo Ce
390-420min after first cleavage at 20 Centigrade. Cell number remains at ~560 cells, with some new cells generated and some cells go through programmed cell death. The shape of embryo looks like a comma. A stage between bean embryo and 1.5-fold embryo.
Identifier: WBls:0000017
Parent terms: is a occurrent; is a C. elegans life stage occurring during comma embryo; part of elongating embryo Ce
Child terms with annotated genes: 391 min post first-cleavage Ce (56); 392 min post first-cleavage Ce (56); 393 min post first-cleavage Ce (56); 394 min post first-cleavage Ce (56); 395 min post first-cleavage Ce (56); 396 min post first-cleavage Ce (56); 397 min post first-cleavage Ce (56); 398 min post first-cleavage Ce (56); 399 min post first-cleavage Ce (56); 400 min post first-cleavage Ce (56); 401 min post first-cleavage Ce (56); 402 min post first-cleavage Ce (56); 403 min post first-cleavage Ce (56); 404 min post first-cleavage Ce (56); 405 min post first-cleavage Ce (56); 406 min post first-cleavage Ce (56); 407 min post first-cleavage Ce (56); 408 min post first-cleavage Ce (56); 409 min post first-cleavage Ce (56); 410 min post first-cleavage Ce (56); 411 min post first-cleavage Ce (56); 412 min post first-cleavage Ce (56); 413 min post first-cleavage Ce (56); 414 min post first-cleavage Ce (56); 415 min post first-cleavage Ce (56); 416 min post first-cleavage Ce (56); 417 min post first-cleavage Ce (56); 418 min post first-cleavage Ce (56); 419 min post first-cleavage Ce (56); 420 min post first-cleavage Ce (56)
